Organism: Homo sapiens
Source: Biocyc, Enrichment Map gene sets

Genes (2):
- GLUD1 (glutamate dehydrogenase 1)
- GLUD2 (glutamate dehydrogenase 2)

Pathway: L-glutamate biosynthesis
Identifier: GLUTAMATE-SYN2-PWY
